Organism: Homo sapiens
Source: DisGeNET, all sources
Class: Disease or Syndrome

Score 0.1 to 0.3 (1):
- FGA (fibrinogen alpha chain)

Score below 0.1, mostly text-mined (12):
- FGG (fibrinogen gamma chain)
- PLG (plasminogen)
- SERPINC1 (serpin family C member 1)
- COX8A (cytochrome c oxidase subunit 8A)
- F2 (coagulation factor II, thrombin)
- F5 (coagulation factor V)
- F10 (coagulation factor X)
- FGB (fibrinogen beta chain)
- SERPIND1 (serpin family D member 1)
- THBD (thrombomodulin)
- PCID2 (PCI domain containing 2)
- FAM110A (family with sequence similarity 110 member A)

Disease: Dysfibrinogenemia
UMLS: C1260903
